Transcription factor: ERF10 (AT1G03800) (part 1 of 2)
Species: Arabidopsis thaliana
Database: AGRIS AtRegNet

DAP-seq targets, PMID 27203113 (4165):
4CL1, 4CL2, 4CL3, 4CL5, 4CL8, 5PTASE13, 5PTase14, A/N-InvC, AAE14, AAE5, AAP3, AAP6, AAP8, AAT, ABA1, ABA2, ABCA2, ABCA4, ABCB20, ABCB21, ABCB28, ABCB29, ABCC14, ABCC4, ABCD2,
ABCE3, ABCF1, ABCG1, ABCG11, ABCG12, ABCG16, ABCG18, ABCG19, ABCG22, ABCG26, ABCG39, ABCG4, ABCG6, ABCG8, ABCI7, ABCI8, ABF1, ABF4, ABI1, ABI4, ABI5, ABO5, ABR1, ABS2, ACA10,
ACBP2, ACD1, ACD2, ACD32.1, ACDO1, ACI1, ACS2, ACX2, ADC1, ADC2, ADF5, ADK, ADNT1, ADS1, ADT2, ADT4, ADT5, ADT6, AFH14, AFP1, AFR, AGC1.7, AGL39, AGL41, AGL93,
AGO1, AGO2, AGO3, AGO5, AGP1, AGP10, AGP11, AGP15, AGP20, AGP23, AGP25, AGP4, AGP6, AGP7, AGT2, AHG1, AHG2, AHL1, AHL19, AHL20, AHL22, AIF1, AIL5, AILP1, AIR12,
AK-HSDH II, AKINBETA1, AKN2, AKRP, AlaAT1, ALE1, ALIS1, ALS3, AMK2, AMP1, AMT1;1, AMT2, AN, AN3, ANL2, ANNAT1, AOC4, AOR, AOS, AOX1A, AOX2, AP2, APD1, APG1, APL,
APRR2, APS1, APS4, APY1, APY2, ARA12, ARC5, ARC6, ARF10, ARI6, ARI8, ARIA, ARL1, ARO2, ARP6, ARPC3, ARR11, ARR3, ARR4, AS2, ASA2, ASAT1, ASE3, ASG3, ASHR2,
ASIL2, ASN1, ASPG1, ASPGA1, AT-HSFB2B, AT-IE, At17.1, AT1G01180, AT1G01230, AT1G01300, AT1G01310, AT1G01320, AT1G01390, AT1G01453, AT1G01490, AT1G01540, AT1G01660, AT1G01730, AT1G01810, AT1G01910, AT1G01930, AT1G01990, AT1G02080, AT1G02110, AT1G02190,
AT1G02330, AT1G02360, AT1G02370, AT1G02391, AT1G02405, AT1G02460, AT1G02550, AT1G02650, AT1G02660, AT1G02700, AT1G02710, AT1G02740, AT1G02810, AT1G02816, AT1G02890, AT1G02965, AT1G03050, AT1G03140, AT1G03220, AT1G03230, AT1G03250, AT1G03260, AT1G03280, AT1G03320, AT1G03440,
AT1G03710, AT1G03730, AT1G04000, AT1G04140, AT1G04360, AT1G04420, AT1G04445, AT1G04660, AT1G04778, AT1G04780, AT1G04800, AT1G04810, AT1G04830, AT1G04930, AT1G05020, AT1G05070, AT1G05270, AT1G05291, AT1G05370, AT1G05577, AT1G05805, AT1G05960, AT1G06002, AT1G06020, AT1G06450,
AT1G06840, AT1G06900, AT1G06980, AT1G07030, AT1G07135, AT1G07200, AT1G07280, AT1G07400, AT1G07728, AT1G07800, AT1G07830, AT1G07970, AT1G08210, AT1G08280, AT1G08315, AT1G08340, AT1G08390, AT1G08735, AT1G09320, AT1G09520, AT1G09812, AT1G10000, AT1G10020, AT1G10140, AT1G10310,
AT1G10320, AT1G10350, AT1G10640, AT1G10690, AT1G10770, AT1G10880, AT1G10990, AT1G11040, AT1G11210, AT1G11220, AT1G11265, AT1G11360, AT1G11370, AT1G11540, AT1G11655, AT1G11670, AT1G11700, AT1G11740, AT1G11850, AT1G11930, AT1G11940, AT1G12000, AT1G12030, AT1G12050, AT1G12064,
AT1G12160, AT1G12250, AT1G12320, AT1G12330, AT1G12380, AT1G12440, AT1G12500, AT1G12570, AT1G12630, AT1G12850, AT1G13360, AT1G13609, AT1G13610, AT1G13670, AT1G13820, AT1G13930, AT1G13990, AT1G14010, AT1G14200, AT1G14230, AT1G14345, AT1G14430, AT1G14490, AT1G14686, AT1G14730,
AT1G14780, AT1G14810, AT1G14890, AT1G14930, AT1G14970, AT1G15002, AT1G15130, AT1G15140, AT1G15165, AT1G15190, AT1G15230, AT1G15430, AT1G15710, AT1G15800, AT1G15825, AT1G15830, AT1G15840, AT1G15900, AT1G16080, AT1G16270, AT1G16310, AT1G16350, AT1G16445, AT1G16500, AT1G16510,
AT1G16550, AT1G16650, AT1G16850, AT1G16870, AT1G17160, AT1G17310, AT1G17345, AT1G17620, AT1G17680, AT1G17744, AT1G18280, AT1G18540, AT1G18680, AT1G18940, AT1G19000, AT1G19110, AT1G19170, AT1G19230, AT1G19320, AT1G19380, AT1G19480, AT1G19620, AT1G20030, AT1G20070, AT1G20110,
AT1G20130, AT1G20290, AT1G20370, AT1G20430, AT1G20480, AT1G20490, AT1G20550, AT1G20670, AT1G20925, AT1G21010, AT1G21050, AT1G21140, AT1G21350, AT1G21440, AT1G21475, AT1G21500, AT1G21520, AT1G21540, AT1G21560, AT1G21580, AT1G21651, AT1G21670, AT1G21680, AT1G21730, AT1G21770,
AT1G22030, AT1G22110, AT1G22160, AT1G22190, AT1G22230, AT1G22350, AT1G22403, AT1G22410, AT1G22460, AT1G22540, AT1G22550, AT1G22600, AT1G22610, AT1G22882, AT1G23000, AT1G23040, AT1G23201, AT1G23205, AT1G23220, AT1G23280, AT1G23300, AT1G23390, AT1G24140, AT1G24310, AT1G24350,
AT1G24360, AT1G24480, AT1G24530, AT1G24610, AT1G25370, AT1G25422, AT1G25510, AT1G25530, AT1G25570, AT1G26090, AT1G26100, AT1G26450, AT1G26460, AT1G26660, AT1G26730, AT1G27040, AT1G27050, AT1G27060, AT1G27090, AT1G27100, AT1G27120, AT1G27210, AT1G27285, AT1G27530, AT1G27590,
AT1G27670, AT1G27710, AT1G27752, AT1G27880, AT1G27930, AT1G27990, AT1G28140, AT1G28390, AT1G28395, AT1G28530, AT1G28680, AT1G28695, AT1G28720, AT1G29040, AT1G29041, AT1G29195, AT1G29290, AT1G29320, AT1G29380, AT1G29640, AT1G29760, AT1G29790, AT1G29980, AT1G30130, AT1G30280,
AT1G30540, AT1G30700, AT1G30720, AT1G30730, AT1G30740, AT1G30780, AT1G30800, AT1G30845, AT1G30860, AT1G30870, AT1G30925, AT1G31150, AT1G31175, AT1G31310, AT1G31410, AT1G31450, AT1G31730, AT1G31760, AT1G31780, AT1G31840, AT1G32090, AT1G32172, AT1G32190, AT1G32250, AT1G32290,
AT1G32360, AT1G32390, AT1G32740, AT1G32760, AT1G32860, AT1G32890, AT1G33100, AT1G33110, AT1G33250, AT1G33330, AT1G33710, AT1G34020, AT1G34150, AT1G34300, AT1G34405, AT1G34580, AT1G34590, AT1G34630, AT1G34750, AT1G35370, AT1G35420, AT1G35430, AT1G35560, AT1G35612, AT1G35780,
AT1G36150, AT1G36395, AT1G36910, AT1G37000, AT1G37180, AT1G38710, AT1G42050, AT1G42430, AT1G42980, AT1G43245, AT1G43600, AT1G44060, AT1G44125, AT1G44191, AT1G44224, AT1G44286, AT1G44780, AT1G44920, AT1G45110, AT1G45760, AT1G47271, AT1G47310, AT1G47470, AT1G47610, AT1G47860,
AT1G48200, AT1G48280, AT1G48610, AT1G48750, AT1G48770, AT1G48960, AT1G49000, AT1G49260, AT1G49330, AT1G49450, AT1G49490, AT1G49580, AT1G49650, AT1G49750, AT1G49900, AT1G50040, AT1G51160, AT1G51310, AT1G51380, AT1G51540, AT1G51580, AT1G51645, AT1G52087, AT1G52140, AT1G52200,
AT1G52320, AT1G52415, AT1G52750, AT1G53080, AT1G53330, AT1G53550, AT1G53600, AT1G53610, AT1G53620, AT1G53633, AT1G53640, AT1G53645, AT1G53785, AT1G54095, AT1G54120, AT1G54200, AT1G54215, AT1G54217, AT1G54870, AT1G54930, AT1G55160, AT1G55210, AT1G55265, AT1G55410, AT1G55890,
AT1G56020, AT1G56060, AT1G56130, AT1G56140, AT1G56145, AT1G56190, AT1G56210, AT1G56500, AT1G56520, AT1G56670, AT1G56700, AT1G56720, AT1G58220, AT1G58420, AT1G59710, AT1G60200, AT1G60590, AT1G61260, AT1G61540, AT1G61730, AT1G61770, AT1G61850, AT1G61890, AT1G61920, AT1G61930,
AT1G62050, AT1G62160, AT1G62181, AT1G62240, AT1G62422, AT1G62500, AT1G62790, AT1G62970, AT1G62981, AT1G63040, AT1G63110, AT1G63240, AT1G63480, AT1G63550, AT1G63660, AT1G63820, AT1G63830, AT1G63850, AT1G63980, AT1G64107, AT1G64380, AT1G64385, AT1G64430, AT1G64450, AT1G64500,
AT1G64618, AT1G65030, AT1G65070, AT1G65230, AT1G65280, AT1G65710, AT1G65760, AT1G65820, AT1G65875, AT1G65950, AT1G66130, AT1G66540, AT1G66620, AT1G66810, AT1G66820, AT1G66890, AT1G66920, AT1G67035, AT1G67328, AT1G67340, AT1G67460, AT1G67570, AT1G67700, AT1G67750, AT1G67792,
AT1G67860, AT1G67865, AT1G67890, AT1G67930, AT1G68110, AT1G68238, AT1G68360, AT1G68440, AT1G68500, AT1G68710, AT1G68945, AT1G69030, AT1G69070, AT1G69150, AT1G69900, AT1G69910, AT1G70000, AT1G70220, AT1G70340, AT1G70380, AT1G70620, AT1G70650, AT1G70750, AT1G70990, AT1G71170,
AT1G71370, AT1G71480, AT1G71500, AT1G71520, AT1G71680, AT1G71690, AT1G71691, AT1G71700, AT1G71710, AT1G71730, AT1G71780, AT1G71850, AT1G71870, AT1G72010, AT1G72100, AT1G72210, AT1G72220, AT1G72270, AT1G72340, AT1G72460, AT1G72530, AT1G72740, AT1G72790, AT1G72800, AT1G72810,
AT1G73050, AT1G73320, AT1G73480, AT1G73550, AT1G73620, AT1G73740, AT1G73750, AT1G73810, AT1G73820, AT1G73875, AT1G73885, AT1G74060, AT1G74070, AT1G74330, AT1G74470, AT1G74730, AT1G74780, AT1G75000, AT1G75050, AT1G75160, AT1G75230, AT1G75388, AT1G75550, AT1G75590, AT1G75620,
AT1G75710, AT1G75810, AT1G75970, AT1G76070, AT1G76140, AT1G76210, AT1G76270, AT1G76360, AT1G76380, AT1G76580, AT1G76600, AT1G76800, AT1G76878, AT1G77200, AT1G77330, AT1G77370, AT1G77400, AT1G77420, AT1G77530, AT1G77550, AT1G77730, AT1G77790, AT1G77800, AT1G77855, AT1G77940,
AT1G78110, AT1G78210, AT1G78265, AT1G78310, AT1G78410, AT1G78620, AT1G78640, AT1G78810, AT1G78830, AT1G78910, AT1G78995, AT1G79070, AT1G79245, AT1G79260, AT1G79420, AT1G79540, AT1G79630, AT1G79870, AT1G79915, AT1G80000, AT1G80030, AT1G80120, AT1G80130, AT1G80180, AT1G80320,
AT1G80325, AT1G80470, AT1G80550, AT1G80580, AT1G80610, AT1G80850, AT2G01008, AT2G01010, AT2G01020, AT2G01023, AT2G01080, AT2G01275, AT2G01410, AT2G01480, AT2G01610, AT2G01710, AT2G02061, AT2G02148, AT2G02170, AT2G02410, AT2G02430, AT2G03240, AT2G03250, AT2G03380, AT2G03505,
AT2G03550, AT2G04090, AT2G04150, AT2G04190, AT2G04235, AT2G04378, AT2G04570, AT2G05040, AT2G05580, AT2G05632, AT2G05680, AT2G05770, AT2G05790, AT2G05810, AT2G05812, AT2G05920, AT2G06000, AT2G06025, AT2G06770, AT2G06840, AT2G07687, AT2G07704, AT2G07711, AT2G07716, AT2G07760,
AT2G07806, AT2G07811, AT2G08986, AT2G09800, AT2G10256, AT2G10450, AT2G11350, AT2G11890, AT2G12462, AT2G12646, AT2G13120, AT2G13420, AT2G13422, AT2G13440, AT2G13660, AT2G14206, AT2G14400, AT2G14760, AT2G14860, AT2G15017, AT2G15300, AT2G15420, AT2G15440, AT2G15580, AT2G15690,
AT2G15695, AT2G15880, AT2G16340, AT2G16510, AT2G16710, AT2G16760, AT2G17030, AT2G17110, AT2G17540, AT2G17630, AT2G17670, AT2G17860, AT2G17880, AT2G18245, AT2G18330, AT2G18570, AT2G18620, AT2G18820, AT2G18900, AT2G18910, AT2G18940, AT2G19180, AT2G19310, AT2G19572, AT2G19610,
AT2G20010, AT2G20050, AT2G20110, AT2G20330, AT2G20350, AT2G20470, AT2G20560, AT2G20760, AT2G20920, AT2G20950, AT2G21130, AT2G21180, AT2G21195, AT2G21235, AT2G21290, AT2G21680, AT2G21780, AT2G22335, AT2G22530, AT2G22600, AT2G22660, AT2G22900, AT2G23060, AT2G23070, AT2G23100,
AT2G23390, AT2G23440, AT2G23540, AT2G23672, AT2G23690, AT2G23755, AT2G23820, AT2G23940, AT2G24020, AT2G24060, AT2G24310, AT2G24330, AT2G24395, AT2G24420, AT2G24545, AT2G24550, AT2G24580, AT2G24810, AT2G24945, AT2G25130, AT2G25320, AT2G25460, AT2G25625, AT2G25760, AT2G25790,
AT2G25800, AT2G25964, AT2G26450, AT2G26730, AT2G27080, AT2G27130, AT2G27180, AT2G27260, AT2G27270, AT2G27310, AT2G27580, AT2G27680, AT2G27830, AT2G27980, AT2G28080, AT2G28200, AT2G28390, AT2G28450, AT2G28600, AT2G28625, AT2G28710, AT2G28780, AT2G28810, AT2G28920, AT2G29210,
AT2G29670, AT2G29770, AT2G29970, AT2G30300, AT2G30550, AT2G30560, AT2G30620, AT2G30830, AT2G30960, AT2G31018, AT2G31410, AT2G31590, AT2G31920, AT2G31945, AT2G31990, AT2G32150, AT2G32170, AT2G32220, AT2G32235, AT2G32340, AT2G32350, AT2G32415, AT2G32600, AT2G32630, AT2G32840,
AT2G32970, AT2G33000, AT2G33010, AT2G33090, AT2G33180, AT2G33250, AT2G33255, AT2G33320, AT2G33440, AT2G33550, AT2G33620, AT2G33760, AT2G33830, AT2G33845, AT2G33847, AT2G33855, AT2G34140, AT2G34355, AT2G34510, AT2G34540, AT2G34740, AT2G34810, AT2G34840, AT2G34970, AT2G35040,
AT2G35075, AT2G35260, AT2G35390, AT2G35430, AT2G35470, AT2G35540, AT2G35570, AT2G35580, AT2G35637, AT2G35640, AT2G35859, AT2G35880, AT2G35900, AT2G35920, AT2G35945, AT2G36030, AT2G36090, AT2G36210, AT2G36220, AT2G36240, AT2G36260, AT2G36300, AT2G36320, AT2G36330, AT2G36430,
AT2G36470, AT2G36480, AT2G36485, AT2G36670, AT2G36720, AT2G36950, AT2G37000, AT2G37110, AT2G37220, AT2G37310, AT2G37362, AT2G37400, AT2G37530, AT2G37555, AT2G37580, AT2G37660, AT2G37690, AT2G37730, AT2G37870, AT2G37880, AT2G37900, AT2G37950, AT2G37980, AT2G38070, AT2G38090,
AT2G38330, AT2G39100, AT2G39630, AT2G39670, AT2G39870, AT2G39975, AT2G39980, AT2G40085, AT2G40130, AT2G40230, AT2G40240, AT2G40400, AT2G40760, AT2G40765, AT2G41090, AT2G41130, AT2G41231, AT2G41400, AT2G41410, AT2G41750, AT2G41780, AT2G41840, AT2G41870, AT2G41905, AT2G41990,
AT2G42150, AT2G42290, AT2G42350, AT2G42360, AT2G42760, AT2G42770, AT2G43120, AT2G43150, AT2G43180, AT2G43220, AT2G43235, AT2G43260, AT2G43370, AT2G43540, AT2G43560, AT2G43770, AT2G43800, AT2G43850, AT2G44090, AT2G44130, AT2G44195, AT2G44255, AT2G44290, AT2G44390, AT2G44410,
AT2G44600, AT2G44630, AT2G44730, AT2G44735, AT2G44870, AT2G44925, AT2G44940, AT2G45040, AT2G45060, AT2G45135, AT2G45315, AT2G45460, AT2G45520, AT2G45590, AT2G45600, AT2G45610, AT2G45620, AT2G45630, AT2G45685, AT2G45720, AT2G45750, AT2G46050, AT2G46150, AT2G46160, AT2G46250,
AT2G46300, AT2G46490, AT2G46630, AT2G46735, AT2G46930, AT2G46940, AT2G46995, AT2G47150, AT2G47310, AT2G47330, AT2G47440, AT2G47480, AT2G47530, AT2G47550, AT2G47560, AT2G47844, AT2G47870, AT2G47890, AT2G47960, AT2G47970, AT2G48030, AT2G48075, AT2G48080, AT2G48121, AT2G48160,
AT3G01085, AT3G01360, AT3G01430, AT3G01472, AT3G01490, AT3G01513, AT3G01516, AT3G01560, AT3G01630, AT3G01705, AT3G01730, AT3G01750, AT3G01850, AT3G02400, AT3G02420, AT3G02430, AT3G02640, AT3G02740, AT3G02840, AT3G02910, AT3G03000, AT3G03140, AT3G03170, AT3G03240, AT3G03280,
AT3G03440, AT3G03456, AT3G03550, AT3G03680, AT3G03890, AT3G03920, AT3G04050, AT3G04140, AT3G04490, AT3G04500, AT3G04550, AT3G04590, AT3G04640, AT3G04930, AT3G05170, AT3G05470, AT3G05937, AT3G05990, AT3G06130, AT3G06150, AT3G06180, AT3G06200, AT3G06410, AT3G06440, AT3G06570,
AT3G06590, AT3G06750, AT3G06770, AT3G06780, AT3G07025, AT3G07120, AT3G07250, AT3G07290, AT3G07310, AT3G07340, AT3G07350, AT3G07440, AT3G07540, AT3G07565, AT3G08030, AT3G08630, AT3G08640, AT3G08680, AT3G08960, AT3G09030, AT3G09060, AT3G09160, AT3G09180, AT3G09320, AT3G09385,
AT3G09430, AT3G09490, AT3G09540, AT3G09570, AT3G09590, AT3G09630, AT3G09980, AT3G10040, AT3G10300, AT3G10470, AT3G10510, AT3G10720, AT3G10820, AT3G10950, AT3G10986, AT3G11100, AT3G11110, AT3G11130, AT3G11150, AT3G11250, AT3G11320, AT3G11402, AT3G11420, AT3G11460, AT3G11580,
AT3G11590, AT3G11640, AT3G11690, AT3G11964, AT3G12260, AT3G12440, AT3G12470, AT3G12502, AT3G12590, AT3G12870, AT3G12900, AT3G12970, AT3G13140, AT3G13160, AT3G13175, AT3G13229, AT3G13275, AT3G13277, AT3G13580, AT3G13700, AT3G13740, AT3G13760, AT3G13780, AT3G13845, AT3G13882,
AT3G13965, AT3G13980, AT3G14067, AT3G14240, AT3G14320, AT3G14480, AT3G14830, AT3G15040, AT3G15200, AT3G15357, AT3G15470, AT3G15520, AT3G15530, AT3G15640, AT3G15680, AT3G15780, AT3G15800, AT3G15909, AT3G15920, AT3G16280, AT3G16300, AT3G16330, AT3G16350, AT3G16510, AT3G16530,
AT3G17090, AT3G17110, AT3G17150, AT3G17350, AT3G17460, AT3G17520, AT3G17670, AT3G17720, AT3G17780, AT3G17830, AT3G17950, AT3G18050, AT3G18060, AT3G18170, AT3G18190, AT3G18230, AT3G18235, AT3G18250, AT3G18360, AT3G18410, AT3G18560, AT3G18930, AT3G18950, AT3G19010, AT3G19020,
AT3G19035, AT3G19070, AT3G19100, AT3G19120, AT3G19200, AT3G19320, AT3G19400, AT3G19430, AT3G19440, AT3G19460, AT3G19480, AT3G19500, AT3G19620, AT3G19680, AT3G19690, AT3G19870, AT3G19895, AT3G20160, AT3G20170, AT3G20260, AT3G20300, AT3G20640, AT3G20820, AT3G20978, AT3G21040,
AT3G21215, AT3G21290, AT3G21300, AT3G21660, AT3G21690, AT3G21755, AT3G22072, AT3G22100, AT3G22142, AT3G22340, AT3G22410, AT3G22440, AT3G22490, AT3G22540, AT3G22800, AT3G22968, AT3G22970, AT3G23170, AT3G23245, AT3G23450, AT3G23600, AT3G23900, AT3G23940, AT3G24060, AT3G24230,
AT3G24480, AT3G24506, AT3G24518, AT3G24542, AT3G24600, AT3G24710, AT3G24715, AT3G24860, AT3G25030, AT3G25060, AT3G25160, AT3G25240, AT3G25280, AT3G25430, AT3G25480, AT3G25577, AT3G25590, AT3G25600, AT3G25700, AT3G25805, AT3G25870, AT3G25950, AT3G26130, AT3G26483, AT3G26510,
AT3G26580, AT3G26610, AT3G26700, AT3G26720, AT3G26770, AT3G26775, AT3G27130, AT3G27180, AT3G27250, AT3G27270, AT3G27325, AT3G27330, AT3G27416, AT3G27420, AT3G27570, AT3G27680, AT3G27770, AT3G27880, AT3G27910, AT3G28200, AT3G28320, AT3G28330, AT3G28590, AT3G28720, AT3G28950,
AT3G29033, AT3G29175, AT3G29300, AT3G29310, AT3G29375, AT3G29776, AT3G30380, AT3G30711, AT3G30715, AT3G30748, AT3G30750, AT3G33055, AT3G33058, AT3G33081, AT3G33103, AT3G33112, AT3G36659, AT3G41761, AT3G41762, AT3G41768, AT3G41979, AT3G42150, AT3G42660, AT3G42860, AT3G43110,
AT3G43302, AT3G43430, AT3G43520, AT3G43580, AT3G43660, AT3G43690, AT3G43890, AT3G44140, AT3G44150, AT3G44326, AT3G44400, AT3G44430, AT3G44610, AT3G44830, AT3G44950, AT3G45230, AT3G45310, AT3G45490, AT3G45540, AT3G45720, AT3G45740, AT3G45770, AT3G46080, AT3G46110, AT3G46280,
AT3G46400, AT3G46630, AT3G46990, AT3G47010, AT3G47170, AT3G47550, AT3G47670, AT3G47830, AT3G47890, AT3G48120, AT3G48240, AT3G48490, AT3G48510, AT3G48600, AT3G48650, AT3G48800, AT3G48950, AT3G48960, AT3G48980, AT3G49070, AT3G49140, AT3G49220, AT3G49370, AT3G49490, AT3G49560,
AT3G49640, AT3G49668, AT3G49820, AT3G49890, AT3G49900, AT3G49950, AT3G50050, AT3G50140, AT3G50340, AT3G50390, AT3G50590, AT3G50650, AT3G50790, AT3G50800, AT3G51180, AT3G51190, AT3G51290, AT3G51330, AT3G51510, AT3G51560, AT3G51620, AT3G51870, AT3G51990, AT3G52105, AT3G52260,
AT3G52440, AT3G52470, AT3G52480, AT3G52500, AT3G52605, AT3G52610, AT3G52710, AT3G52760, AT3G52860, AT3G52870, AT3G52950, AT3G52960, AT3G53040, AT3G53075, AT3G53140, AT3G53430, AT3G53560, AT3G53630, AT3G53730, AT3G53840, AT3G53930, AT3G53950, AT3G53960, AT3G54130, AT3G54200,
AT3G54250, AT3G54290, AT3G54510, AT3G54630, AT3G54940, AT3G55020, AT3G55070, AT3G55230, AT3G55390, AT3G55420, AT3G55430, AT3G55580, AT3G55600, AT3G55690, AT3G55700, AT3G55780, AT3G55790, AT3G55840, AT3G56060, AT3G56140, AT3G56200, AT3G56360, AT3G56680, AT3G56740, AT3G56810,
AT3G57120, AT3G57210, AT3G57220, AT3G57400, AT3G57500, AT3G57540, AT3G57830, AT3G57890, AT3G57980, AT3G57990, AT3G58060, AT3G58140, AT3G58450, AT3G58470, AT3G58610, AT3G58630, AT3G58660, AT3G58760, AT3G58770, AT3G59052, AT3G59068, AT3G59300, AT3G59630, AT3G59710, AT3G59940,
AT3G59980, AT3G60110, AT3G60270, AT3G60320, AT3G60410, AT3G60480, AT3G60490, AT3G60680, AT3G60690, AT3G60780, AT3G60897, AT3G60910, AT3G60966, AT3G60980, AT3G61020, AT3G61160, AT3G61180, AT3G61200, AT3G61490, AT3G61550, AT3G61660, AT3G61820, AT3G61870, AT3G61920, AT3G61930,
AT3G62000, AT3G62160, AT3G62570, AT3G62620, AT3G62710, AT3G62810, AT3G63095, AT3G63390, AT4G00030, AT4G00238, AT4G00390, AT4G00840, AT4G00890, AT4G00905, AT4G01000, AT4G01040, AT4G01110, AT4G01200, AT4G01328, AT4G01400, AT4G01410, AT4G01670, AT4G01865, AT4G01985, AT4G02090,
AT4G02100, AT4G02160, AT4G02340, AT4G02370, AT4G02425, AT4G02660, AT4G02720, AT4G02820, AT4G02940, AT4G03100, AT4G03150, AT4G03820, AT4G03965, AT4G04340, AT4G04360, AT4G04405, AT4G04925, AT4G04972, AT4G05090, AT4G05150, AT4G05160, AT4G05170, AT4G05400, AT4G05470, AT4G05490,
AT4G06538, AT4G06550, AT4G06565, AT4G06642, AT4G06650, AT4G06700, AT4G06702, AT4G06708, AT4G07454, AT4G07825, AT4G07931, AT4G07936, AT4G07950, AT4G08035, AT4G08540, AT4G08580, AT4G08867, AT4G08868, AT4G08960, AT4G09160, AT4G09170, AT4G09580, AT4G09630, AT4G09830, AT4G10170,
AT4G10540, AT4G10650, AT4G10950, AT4G11040, AT4G11300, AT4G11320, AT4G11430, AT4G11655, AT4G11790, AT4G11870, AT4G12050, AT4G12450, AT4G12520, AT4G12950, AT4G12980, AT4G13040, AT4G13270, AT4G13370, AT4G13505, AT4G13600, AT4G13720, AT4G14090, AT4G14100, AT4G14230, AT4G14270,
AT4G14301, AT4G14548, AT4G14740, AT4G14805, AT4G14970, AT4G15030, AT4G15040, AT4G15160, AT4G15240, AT4G15260, AT4G15450, AT4G15460, AT4G15620, AT4G15755, AT4G15770, AT4G15810, AT4G15820, AT4G15890, AT4G15980, AT4G16070, AT4G16140, AT4G16190, AT4G16260, AT4G16267, AT4G16380,
AT4G16530, AT4G16550, AT4G16563, AT4G16580, AT4G16640, AT4G16670, AT4G16750, AT4G16790, AT4G16855, AT4G16980, AT4G17310, AT4G17440, AT4G17540, AT4G17680, AT4G17690, AT4G17790, AT4G17800, AT4G17810, AT4G17840, AT4G17950, AT4G17975, AT4G18060, AT4G18490, AT4G18540, AT4G18570,
AT4G18660, AT4G18670, AT4G18900, AT4G19150, AT4G19190, AT4G19240, AT4G19390, AT4G19530, AT4G19740, AT4G19830, AT4G20040, AT4G20080, AT4G20390, AT4G20760, AT4G20800, AT4G20820, AT4G20830, AT4G20840, AT4G20980, AT4G21323, AT4G21437, AT4G21740, AT4G21820, AT4G21903, AT4G21910,
AT4G22020, AT4G22066, AT4G22190, AT4G22240, AT4G22290, AT4G22360, AT4G22470, AT4G22490, AT4G22530, AT4G22770, AT4G22810, AT4G22830, AT4G22990, AT4G23050, AT4G23330, AT4G23500, AT4G23540, AT4G23635, AT4G23930, AT4G24110, AT4G24130, AT4G24175, AT4G24204, AT4G24320, AT4G24370
